Gene set: ABNORMAL BLEEDING
Species: Homo sapiens
Database: Enrichr library ClinVar 2025
Set type: genes associated with a disease
Resource: https://www.ncbi.nlm.nih.gov/clinvar/

Genes (33):
- ACTN1 (actinin alpha 1)
- ACVRL1 (activin A receptor like type 1)
- AP3B1 (adaptor related protein complex 3 subunit beta 1)
- AP3D1 (adaptor related protein complex 3 subunit delta 1)
- ARPC1B (actin related protein 2/3 complex subunit 1B)
- COL5A2 (collagen type V alpha 2 chain)
- F5 (coagulation factor V)
- F7 (coagulation factor VII)
- F8 (coagulation factor VIII)
- FGA (fibrinogen alpha chain)
- FGG (fibrinogen gamma chain)
- FLNA (filamin A)
- GBA1 (glucosylceramidase beta 1)
- GGCX (gamma-glutamyl carboxylase)
- GP1BA (glycoprotein Ib platelet subunit alpha)
- HPS5 (HPS5 biogenesis of lysosomal organelles complex 2 subunit 2)
- ITGB3 (integrin subunit beta 3)
- LYST (lysosomal trafficking regulator)
- MCFD2 (multiple coagulation factor deficiency 2, ER cargo receptor complex subunit)
- MECOM (MDS1 and EVI1 complex locus)
- MYH9 (myosin heavy chain 9)
- NBEAL2 (neurobeachin like 2)
- PROS1 (protein S)
- PTPN11 (protein tyrosine phosphatase non-receptor type 11)
- RASGRP2 (RAS guanyl releasing protein 2)
- RUNX1 (RUNX family transcription factor 1)
- SLC45A2 (solute carrier family 45 member 2)
- STXBP2 (syntaxin binding protein 2)
- THBD (thrombomodulin)
- TUBB (tubulin beta class I)
- VWF (von Willebrand factor)
- WAS (WASP actin nucleation promoting factor)
- ZNF160 (zinc finger protein 160)
